GO term: peptidyl-proline dioxygenase activity
Species: Arabidopsis thaliana
Database: Gene Ontology annotations
Description: Catalysis of the reaction: peptidyl L-proline + 2-oxoglutarate + O2 = peptidyl hydroxy-L-proline + succinate + CO2.
Identifier: GO:0031543
Parent terms: is a 2-oxoglutarate-dependent dioxygenase activity; is a catalytic activity, acting on a protein
Child terms with annotated genes: procollagen-proline dioxygenase activity (14); peptidyl-proline 3-dioxygenase activity (1); peptidyl-proline 4-dioxygenase activity (13)
Aspect: molecular function
Evidence codes: IMP mutant phenotype

Genes annotated directly (1):
- FMO1 (flavin-dependent monooxygenase 1): enables, IMP PMID:29576453

Further genes annotated to more specific terms (14):
- AT3G28490 (Oxoglutarate/iron-dependent oxygenase)
- AT5G18900 (2-oxoglutarate (2OG) and Fe(II)-dependent oxygenase superfamily protein)
- AT4G35810 (2-oxoglutarate (2OG) and Fe(II)-dependent oxygenase superfamily protein)
- P4H13 (2-oxoglutarate (2OG) and Fe(II)-dependent oxygenase superfamily protein)
- AT4G35820 (2-oxoglutarate (2OG) and Fe(II)-dependent oxygenase superfamily protein)
- P4H5 (2-oxoglutarate (2OG) and Fe(II)-dependent oxygenase superfamily protein)
- AT3G28480 (Oxoglutarate/iron-dependent oxygenase)
- P4H2 (P4H isoform 2)
- AT1G68080 (2-oxoglutarate (2OG) and Fe(II)-dependent oxygenase superfamily protein)
- AT4G33910 (2-oxoglutarate (2OG) and Fe(II)-dependent oxygenase superfamily protein)
- AT1G20270 (2-oxoglutarate (2OG) and Fe(II)-dependent oxygenase superfamily protein)
- AT-P4H-1 (P4H isoform 1)
- AT5G66060 (2-oxoglutarate (2OG) and Fe(II)-dependent oxygenase superfamily protein)
- AT4G25600 (Oxoglutarate/iron-dependent oxygenase)
